Organism: Homo sapiens
Source: ChEA3 tissue library, lung
Content: genes co-expressed with the factor in samples of this tissue

Co-expressed genes (300):
PTPN11, CLTC, ACLY, HDLBP, TCAF1, SMARCA1, RBFOX2, CAMSAP2, FAT1, SCRN1, KCTD3, ZFP91, TRIP12, TRAM2, TNPO1, UBFD1, CAPRIN1, CKAP5, PAFAH1B1, OCRL, KIRREL1, ABL1, LAMB1, GLI2, CRIM1,
ARHGAP35, ECPAS, TJP1, ROCK2, SEPTIN8, BAZ1B, LRRC59, TASOR2, DYNC1H1, SETD7, EYA4, PIP4K2B, SACS, IPO7, SOCS6, SKIC3, CEP170, YWHAG, ADAM9, NEO1, MTOR, ITGB1, GNG12, BLTP2, DNAJC13,
ENAH, MYOF, CNOT1, USP9X, RUSC2, EIF3A, JADE3, MAP4, USP22, FERMT2, PRPF8, PANK3, EDA2R, ZFYVE9, PARVA, TMX2P1, PIGCP1, ANKRD52, POFUT1, RAB23, MTCL1, IRS1, MPDZ, AFF4, SENP3,
ZMYM4, TSLIG3A, IPO5, CDC42BPB, GTF3C1, AC011290.5, EPRS1, CENPB, MYO1B, ZNF618, ANKIB1, LARP1, MAP1B, MTCL2, NCKAP1, PFN2, ALDH18A1, TRPC1, GALNT2, IARS1, GBF1, DOCK1, SNX18P7, KIF13A, CAMSAP1,
MIB1, MEIS3, CHST3, HSPA12A, FAM168B, EIF2AK4, GCN1, UBE3C, GNAI1, USP32, SYDE1, XPO1, CLTCL1, CACNA2D1, LASP1, WASHC5, HSPA4, SEPTIN11, DLG5, RBM24, TOP2B, KIF11, PKD2, DDB1, GPR176,
EML1, MARVELD1, KIF7, AP2A1, PCDHGA7, ARHGAP21, ELP1, FKBP9, COPB1, SMAD5, SEC23A, HEATR1, ZNF629, ICMT, GNA11, ARFGEF2, MEGF8, TP53BP1, ALS2, ATP2A2, ZNF609, ATRN, CHD8, AP4E1, RBM27,
MID1, KIF5B, CAVIN1, RP11-501C14.7, NCS1, IDE, GPX8, TNRC6A, NONO, KPNB1, TOMM70, MYO10, PLOD2, SLC25A3, HNRNPL, RAD23B, ARSJ, PCDHGB3, FGF2, TCF12, C5orf24, FGD1, RAB11FIP5, LAMC1, DHX9,
CDR2L, ICE1, ALDH1L2, ATP13A3, MAP4K4, TUB, SNX7, DPYSL4, NSD1, TLN2, FAM168A, EXT2, MPZL1, PRC1, TRIO, CARM1, DCTN1, SND1, TP53I3, IGF2BP1, GOPC, EIF4B, ZNF112, EIF4G1, NRG1,
FADS1, PRAG1, FRMD6, RP11-1166P10.1, UGGT1, RDX, AEN, FZD2, CLIP2, TRIM44, SCARA3, SRSF1, KIFBP, TMTC1, MKI67, CBX1, SUPT6H, SMG8, MLEC, IGF1R, FJX1, GPRASP2, EXT1, PTPRS, AFAP1,
EVC, RHBDF1, SF3B3, APC, FBXO30, SNX12, TBC1D16, ENTPD7, TEX261, POLR1A, PHKA1, CYFIP1, DNA2, SGCB, FLNB, STK32B, MED14, TPM4, NOMO1, UBE2Z, CEP55, CTIF, PALLD, DRP2, MPRIP,
GTF2I, AP1G1, URB2, KIF1B, SEC61A1, ANKFY1, HUWE1, FADS2, UBE2E1, CCDC85C, ZC3H7B, CHPF2, ARHGAP11A, CLMP, GPR20, SMG6, IPO9, KIAA0753, TWF1, TNKS, MAGED4B, SNX19, SH2D5, RIC1, LLGL1,
ABCC1, HSPA9, USP40, RRBP1, NECTIN3, TTC3, DLG4, TCF20, RABEP1, PIK3C2A, TMEM263, CHAMP1, NDST1, CLDN20, CNN3, FAM20B, TPM1, IPO8, CFL2, AC013461.1, KLHDC10, SLC35B4, SH3BP4, FLNA, PCDHGB5

Transcription factor: TEAD1 (TEA domain transcription factor 1)
